Organism: Rattus norvegicus
Source: miEAA, GO Annotations indirect mature

microRNAs (2):
rno-miR-190a-5p, rno-miR-27b-3p

microRNA set: positive regulation of apoptotic cell clearance (GO:2000427)
